Organism: Homo sapiens
Source: miEAA, Cellular miRNAome Highly expressed mature

microRNAs (9):
- hsa-let-7f-5p
- hsa-miR-16-5p
- hsa-miR-26a-5p
- hsa-let-7g-5p
- hsa-let-7a-5p
- hsa-miR-142-5p
- hsa-miR-150-5p
- hsa-miR-92a-3p
- hsa-miR-181a-5p

microRNA set: Highly expressed in CD19 lymphocyte
